Set: Amnion Epithelial cell:Amniotic Membrane
Species: Homo sapiens
Database: Enrichr library CellMarker Augmented 2021
Set type: marker genes of a cell type
Resource: http://biocc.hrbmu.edu.cn/CellMarker/

Genes (86):
- ABHD12B (abhydrolase domain containing 12B)
- ACOXL (acyl-CoA oxidase like)
- ADGRG2 (adhesion G protein-coupled receptor G2)
- APELA (apelin receptor early endogenous ligand)
- ATXN3 (ataxin 3)
- CA14 (carbonic anhydrase 14)
- CCDC172 (coiled-coil domain containing 172)
- CDX4 (caudal type homeobox 4)
- CER1 (cerberus 1, DAN family BMP antagonist)
- CLDN19 (claudin 19)
- CRIPTO (cripto, EGF-CFC family member)
- CRIPTO3 (cripto, EGF-CFC family member 3)
- CRYGEP (crystallin gamma E, pseudogene)
- CTCFL (CCCTC-binding factor like)
- DDX25 (DEAD-box helicase 25)
- DPPA2 (developmental pluripotency associated 2)
- DPPA3 (developmental pluripotency associated 3)
- DPPA4 (developmental pluripotency associated 4)
- DPPA5 (developmental pluripotency associated 5)
- DRAXIN (dorsal inhibitory axon guidance protein)
- ECEL1P1 (endothelin converting enzyme like 1 pseudogene 1)
- FGF4 (fibroblast growth factor 4)
- FLVCR1 (FLVCR choline and heme transporter 1)
- FOXH1 (forkhead box H1)
- FOXI3 (forkhead box I3)
- GDF3 (growth differentiation factor 3)
- GLB1L3 (galactosidase beta 1 like 3)
- HES3 (hes family bHLH transcription factor 3)
- HHLA1 (HHLA1 neighbor of OC90)
- HLA-DPB2 (major histocompatibility complex, class II, DP beta 2 (pseudogene))
- IZUMO2 (IZUMO family member 2)
- JARID2 (jumonji and AT-rich interaction domain containing 2)
- KAT7 (lysine acetyltransferase 7)
- L1TD1 (LINE1 type transposase domain containing 1)
- LCTL (lactase like)
- LIN28A (lin-28 RNA binding posttranscriptional regulator A)
- LRAT (lecithin retinol acyltransferase)
- LRRK1 (leucine rich repeat kinase 1)
- METTL21A (methyltransferase 21A, HSPA lysine)
- MGAT4C (MGAT4 family member C)
- MIXL1 (Mix paired-like homeobox)
- NANOG (Nanog homeobox)
- NANOGP1 (Nanog homeobox pseudogene 1)
- NANOGP8 (Nanog homeobox retrogene P8)
- NR6A1 (nuclear receptor subfamily 6 group A member 1)
- OR52A1 (olfactory receptor family 52 subfamily A member 1)
- ORC6 (origin recognition complex subunit 6)
- PCDH11X (protocadherin 11 X-linked)
- POU5F1 (POU class 5 homeobox 1)
- POU5F1B (POU class 5 homeobox 1B)
- PRDM14 (PR/SET domain 14)
- RPS20P22 (ribosomal protein S20 pseudogene 22)
- SALL4 (spalt like transcription factor 4)
- SCGB3A2 (secretoglobin family 3A member 2)
- SHISA9 (shisa family member 9)
- SLC1A6 (solute carrier family 1 member 6)
- SPMIP5 (sperm microtubule inner protein 5)
- TERF1 (telomeric repeat binding factor 1)
- TPTEP1 (TPTE pseudogene 1)
- TRIM71 (tripartite motif containing 71)
- TRIML2 (tripartite motif family like 2)
- TSSC2 (tumor suppressing subtransferable candidate 2 (pseudogene))
- TUNAR (transmembrane neural differentiation associated intracellular calcium regulator)
- UCMA (upper zone of growth plate and cartilage matrix associated)
- USHBP1 (USH1 protein network component harmonin binding protein 1)
- VASH2 (vasohibin 2)
- VENTX (VENT homeobox)
- VRTN (vertebrae development associated)
- XKR5 (XK related 5)
- ZBTB3 (zinc finger and BTB domain containing 3)
- ZBTB8B (zinc finger and BTB domain containing 8B)
- ZFP42 (ZFP42 zinc finger protein)
- ZNF101 (zinc finger protein 101)
- ZNF121 (zinc finger protein 121)
- ZNF431 (zinc finger protein 431)
- ZNF519 (zinc finger protein 519)
- ZNF66 (zinc finger protein 66)
- ZNF665 (zinc finger protein 665)
- ZNF738 (zinc finger protein 738)
- ZNF814 (zinc finger protein 814)
- ZNF826P (zinc finger protein 826, pseudogene)
- ZNF850 (zinc finger protein 850)
- ZNF891 (zinc finger protein 891)
- ZNF90 (zinc finger protein 90)
- ZNF99 (zinc finger protein 99)
- ZSCAN10 (zinc finger and SCAN domain containing 10)
